Organism: Homo sapiens
Source: miEAA, miRTarBase mature

microRNAs (47):
hsa-miR-1179 hsa-miR-128-3p hsa-miR-147a hsa-miR-188-3p hsa-miR-193b-5p hsa-miR-216a-3p hsa-miR-297 hsa-miR-30c-1-3p hsa-miR-30c-2-3p hsa-miR-3151-5p hsa-miR-3162-3p hsa-miR-328-5p hsa-miR-3681-3p hsa-miR-3911 hsa-miR-3922-5p hsa-miR-4265 hsa-miR-4296 hsa-miR-4322 hsa-miR-4422 hsa-miR-4447 hsa-miR-4472 hsa-miR-4480 hsa-miR-4713-5p hsa-miR-4753-5p hsa-miR-491-5p
hsa-miR-511-3p hsa-miR-548e-5p hsa-miR-567 hsa-miR-574-5p hsa-miR-576-3p hsa-miR-629-3p hsa-miR-644a hsa-miR-6729-3p hsa-miR-6731-5p hsa-miR-6742-5p hsa-miR-6759-5p hsa-miR-6788-5p hsa-miR-6795-5p hsa-miR-6796-5p hsa-miR-6867-3p hsa-miR-6867-5p hsa-miR-6871-5p hsa-miR-6878-5p hsa-miR-6885-5p hsa-miR-6887-5p hsa-miR-7109-5p hsa-miR-8085

microRNA set: SDK2
